Organism: Homo sapiens
Source: Enrichr library lncHUB lncRNA Co-Expression
Set type: genes whose expression correlates most with the named gene across public RNA-seq samples
Resource: https://amp.pharm.mssm.edu/lnchub/

Genes (100):
MMP27, PLPP4, CD209, CAPZB, MYDGF, HDGFL2, SH3BGRL3, TWIST1, FREY1, CLEC4G, CD163L1, MMP3, SEC13, STX5, TMSB4X, RIN1, SNX22, MMP8, MED19, DAPK3, PPIB, RCN3, SNAPC2, BAD, PCOLCE,
SERPINH1, FCGR2A, AMIGO3, TTC9C, EVA1B, SCNM1, HYAL3, MSANTD3, IL2RA, YIF1A, PIGBOS1, CCL23, MIIP, MMP1, KRTAP27-1, DOHH, ZBTB17, MMP2, CEBPB, GXYLT2, SELENOS, CATSPERH, HES7, SIGLEC12, VIM,
GPR137, ZFPL1, CDC26, P3H1, CARD19, GPR84, CTDNEP1, OR52B4, KRTAP26-1, CKS2, TWIST2, SEC61B, RPSA, METRNL, FTH1, LGALS1, CD14, TEX29, TWF2, LARP6, DCN, MAD2L2, SCYL1, OR4F15, CCL13,
CLPP, DRAP1, UBXN11, BMP2, MCOLN1, HS3ST3A1, DIRC1, PSMC3, POFUT2, JMJD6, MED8, EIF1B, SIRT6, UBTD1, KRABD1, MS4A4A, BEST1, FOLR2, OLFML3, CH25H, TNFAIP6, STAT4, OPN1SW, PFDN4, MT2A

Gene list: LINC00687
